# colitis

Organism: Danio rerio
Source: Alliance of Genome Resources disease annotations
Evidence codes: IEA electronic annotation

An inflammatory bowel disease that involves inflammation located in colon.

Associated genes (115):
- il17a/f1 (interleukin 17a/f1): marker via orthology, IEA based on Il17a (Rno)
- apln (apelin): marker via orthology, IEA based on Apln (Rno)
- mhc1zja (major histocompatibility complex class I ZJA): implicated via orthology, IEA based on HLA-B (Hsa)
- cxcl8a (C-X-C motif chemokine ligand 8a): implicated via orthology, IEA based on CXCL8 (Hsa)
- adrb3b (adrenoceptor beta 3b): marker via orthology, IEA based on Adrb3 (Rno)
- tlr3 (toll-like receptor 3): marker via orthology, IEA based on Tlr3 (Rno)
- timd4 (T cell immunoglobulin and mucin domain containing 4): marker via orthology, IEA based on Havcr1 (Rno)
- socs3a (suppressor of cytokine signaling 3a): marker via orthology, IEA based on Socs3 (Rno)
- il1b (interleukin 1, beta): implicated via orthology, IEA based on Il1b (Rno)
- ptgs2b (prostaglandin-endoperoxide synthase 2b): marker via orthology, IEA based on Ptgs2 (Rno)
- hmox1a (heme oxygenase 1a): marker via orthology, IEA based on Hmox1 (Rno)
- lct (lactase): marker via orthology, IEA based on Lct (Rno)
- apoa4b.1 (apolipoprotein A4 b, tandem duplicate 1): implicated via orthology, IEA based on APOA4 (Hsa)
- anxa1b (annexin A1b): marker via orthology, IEA based on Anxa1 (Rno)
- pdgfra (platelet-derived growth factor receptor, alpha polypeptide): marker via orthology, IEA based on Pdgfra (Rno)
- msh2 (mutS homolog 2 (E. coli)): marker via orthology, IEA based on Msh2 (Rno)
- mpx (myeloid-specific peroxidase): marker via orthology, IEA based on Mpo (Rno)
- tlr4ba (toll-like receptor 4b, duplicate a): marker via orthology, IEA based on Tlr4 (Rno)
- muc2.1 (mucin 2.1): implicated via orthology, IEA based on Muc2 (Rno)
- kcnma1a (potassium calcium-activated channel subfamily M alpha 1a): marker via orthology, IEA based on Kcnma1 (Rno)
- kcnma1b (potassium calcium-activated channel subfamily M alpha 1b): marker via orthology, IEA based on Kcnma1 (Rno)
- csf3a (colony stimulating factor 3 (granulocyte) a): implicated via orthology, IEA based on CSF3 (Hsa)
- atp5f1d (ATP synthase F1 subunit delta): marker via orthology, IEA based on Atp5f1d (Rno)
- cahz (carbonic anhydrase): marker via orthology, IEA based on Ca1 (Rno)
- adipoqb (adiponectin, C1Q and collagen domain containing, b): marker via orthology, IEA based on Adipoq (Rno)
- mapk1 (mitogen-activated protein kinase 1): marker via orthology, IEA based on Mapk1 (Rno)
- esr2a (estrogen receptor 2a): marker via orthology, IEA based on Esr2 (Rno)
- atp5f1a (ATP synthase F1 subunit alpha): marker via orthology, IEA based on Atp5f1a (Rno)
- tnfa (tumor necrosis factor a (TNF superfamily, member 2)): implicated via orthology, IEA based on Tnf (Rno)
- mhc1zda (major histocompatibility complex class I ZDA): implicated via orthology, IEA based on HLA-B (Hsa)
- ccl35.2 (chemokine (C-C motif) ligand 35, duplicate 2): marker via orthology, IEA based on Ccl2 (Rno)
- mhc1uba (major histocompatibility complex class I UBA): implicated via orthology, IEA based on HLA-B (Hsa)
- il6 (interleukin 6 (interferon, beta 2)): implicated via orthology, IEA based on Il6 (Rno)
- aqp7 (aquaporin 7): marker via orthology, IEA based on AQP7 (Hsa)
- ucn1 (urocortin 1): marker via orthology, IEA based on Ucn (Rno)
- icam3 (intercellular adhesion molecule 3): marker via orthology, IEA based on Icam1 (Rno)
- pdgfrb (platelet-derived growth factor receptor, beta polypeptide): marker via orthology, IEA based on Pdgfrb (Rno)
- vcam1b (vascular cell adhesion molecule 1b): marker via orthology, IEA based on Vcam1 (Rno)
- hamp (hepcidin antimicrobial peptide): marker via orthology, IEA based on Hamp (Rno)
- anxa1d (annexin A1d): marker via orthology, IEA based on Anxa1 (Rno)
- trpv1 (transient receptor potential cation channel, subfamily V, member 1): marker via orthology, IEA based on Trpv1 (Rno)
- apoa4b.2 (apolipoprotein A4 b, tandem duplicate 2): implicated via orthology, IEA based on APOA4 (Hsa)
- kdr (kinase insert domain receptor (a type III receptor tyrosine kinase)): marker via orthology, IEA based on Kdr (Rno)
- mhc1zea (major histocompatibility complex class I ZEA): implicated via orthology, IEA based on HLA-B (Hsa)
- fgf10a (fibroblast growth factor 10a): implicated via orthology, IEA based on FGF10 (Hsa), Fgf10 (Rno)
- epx (eosinophil peroxidase): marker via orthology, IEA based on Mpo (Rno)
- mhc1zfa (major histocompatibility complex class I ZFA): implicated via orthology, IEA based on HLA-B (Hsa)
- hmgb1a (high mobility group box 1a): marker via orthology, IEA based on Hmgb1 (Rno)
- anxa1a (annexin A1a): marker via orthology, IEA based on Anxa1 (Rno)
- itga4 (integrin subunit alpha 4): marker via orthology, IEA based on Itga4 (Rno)
- nfe2l2a (nfe2 like bZIP transcription factor 2a): marker via orthology, IEA based on Nfe2l2 (Rno)
- il17a/f2 (interleukin 17a/f2): marker via orthology, IEA based on Il17a (Rno)
- mif (macrophage migration inhibitory factor): implicated via orthology, IEA based on Mif (Rno)
- bmp6 (bone morphogenetic protein 6): marker via orthology, IEA based on Bmp6 (Rno)
- ntrk2a (neurotrophic tyrosine kinase, receptor, type 2a): marker via orthology, IEA based on Ntrk2 (Rno)
- csf3b (colony stimulating factor 3 (granulocyte) b): implicated via orthology, IEA based on CSF3 (Hsa)
- jak2b (Janus kinase 2b): marker via orthology, IEA based on Jak2 (Rno)
- mmp9 (matrix metallopeptidase 9): marker via orthology, IEA based on Mmp9 (Rno)
- nod2 (nucleotide-binding oligomerization domain containing 2): marker via orthology, IEA based on Nod2 (Rno)
- fas (Fas cell surface death receptor): implicated via orthology, IEA based on Fas (Rno)
- nfkbiab (nuclear factor of kappa light polypeptide gene enhancer in B-cells inhibitor, alpha b): implicated via orthology, IEA based on Nfkbia (Rno)
- tac1 (tachykinin precursor 1): marker via orthology, IEA based on Tac1 (Rno)
- foxp3b (forkhead box P3b): implicated via orthology, IEA based on Foxp3 (Rno)
- cat (catalase): implicated via orthology, IEA based on Cat (Rno)
- ccl38.6 (chemokine (C-C motif) ligand 38, duplicate 6): marker via orthology, IEA based on Ccl2 (Rno)
- jak2a (Janus kinase 2a): marker via orthology, IEA based on Jak2 (Rno)
- cxcl8b.1 (C-X-C motif chemokine ligand 8b, tandem duplicate 1): implicated via orthology, IEA based on CXCL8 (Hsa)
- si (sucrase-isomaltase): marker via orthology, IEA based on Si (Rno)
- chrna7a (cholinergic receptor nicotinic alpha 7 subunit): implicated via orthology, IEA based on Chrna7 (Rno)
- il10 (interleukin 10): marker via orthology, IEA based on Il10 (Rno)
- gata3 (GATA binding protein 3): marker via orthology, IEA based on Gata3 (Rno)
- foxp3a (forkhead box P3a): implicated via orthology, IEA based on Foxp3 (Rno)
- mhc1zca (major histocompatibility complex class I ZCA): implicated via orthology, IEA based on HLA-B (Hsa)
- rela (RELA proto-oncogene, NF-kB subunit a): marker via orthology, IEA based on Rela (Rno)
- mhc1uma (major histocompatibility complex class I UMA): implicated via orthology, IEA based on HLA-B (Hsa)
- ucn3l (urocortin 3, like): marker via orthology, IEA based on Ucn2 (Rno)
- cckbrb (cholecystokinin B receptor b): implicated via orthology, IEA based on Cckbr (Rno)
- npy (neuropeptide Y): implicated via orthology, IEA based on Npy (Rno)
- bcl2a (BCL2 apoptosis regulator a): marker via orthology, IEA based on Bcl2 (Rno)
- apoa4a (apolipoprotein A4 a): implicated via orthology, IEA based on APOA4 (Hsa)
- chuk (component of inhibitor of nuclear factor kappa B kinase complex): marker via orthology, IEA based on Chuk (Rno)
- selp (selectin P): marker via orthology, IEA based on Selp (Rno)
- fgf7 (fibroblast growth factor 7): implicated via orthology, IEA based on FGF7 (Hsa)
- ccl38.1 (chemokine (C-C motif) ligand 38, duplicate 1): marker via orthology, IEA based on Ccl2 (Rno)
- ppargc1a (peroxisome proliferator-activated receptor gamma, coactivator 1 alpha): implicated via orthology, IEA based on Ppargc1a (Rno)
- nos2b (nitric oxide synthase 2b, inducible): marker via orthology, IEA based on Nos2 (Rno)
- cxcl8b.3 (C-X-C motif chemokine ligand 8b, tandem duplicate 3): implicated via orthology, IEA based on CXCL8 (Hsa)
- apoa4b.3 (apolipoprotein A4 b, tandem duplicate 3): implicated via orthology, IEA based on APOA4 (Hsa)
- nos2a (nitric oxide synthase 2a, inducible): marker via orthology, IEA based on Nos2 (Rno)
- ifng1 (interferon gamma 1): marker via orthology, IEA based on Ifng (Rno)
- arg1 (arginase 1): marker via orthology, IEA based on ARG1 (Hsa)
- il17a/f3 (interleukin 17a/f3): marker via orthology, IEA based on Il17a (Rno)
- mhc1zba (major histocompatibility complex class I ZBA): implicated via orthology, IEA based on HLA-B (Hsa)
- cd40 (CD40 molecule, TNF receptor superfamily member 5): implicated via orthology, IEA based on Cd40 (Rno)
- mapk3 (mitogen-activated protein kinase 3): implicated via orthology, IEA based on Mapk3 (Rno)
- tacr2 (tachykinin receptor 2): implicated via orthology, IEA based on Tacr2 (Rno)
- fgf10b (fibroblast growth factor 10b): implicated via orthology, IEA based on FGF10 (Hsa), Fgf10 (Rno)
- tnfrsf1a (tumor necrosis factor receptor superfamily, member 1a): implicated via orthology, IEA based on Tnfrsf1a (Rno)
- esr2b (estrogen receptor 2b): marker via orthology, IEA based on Esr2 (Rno)
- il1fma (interleukin-1 family member A): implicated via orthology, IEA based on IL1RN (Hsa)
- hmgb1b (high mobility group box 1b): marker via orthology, IEA based on Hmgb1 (Rno)
- ikbkb (inhibitor of nuclear factor kappa B kinase subunit beta): marker via orthology, IEA based on Ikbkb (Rno)
- tacr1a (tachykinin receptor 1a): marker via orthology, IEA based on Tacr1 (Rno)
- si:ch73-208g10.1 (si:ch73-208g10.1): marker via orthology, IEA based on Icam1 (Rno)
- mmp2 (matrix metallopeptidase 2): marker via orthology, IEA based on Mmp2 (Rno)
- hp (haptoglobin): marker via orthology, IEA based on Hp (Rno)
- akt1 (AKT serine/threonine kinase 1): marker via orthology, IEA based on Akt1 (Rno)
- sele (selectin E): implicated via orthology, IEA based on Sell (Rno) | marker via orthology, IEA based on Selp (Rno)
- tacr1b (tachykinin receptor 1b): marker via orthology, IEA based on Tacr1 (Rno)
- anxa1c (annexin A1c): marker via orthology, IEA based on Anxa1 (Rno)
- adipoqa (adiponectin, C1Q and collagen domain containing, a): marker via orthology, IEA based on Adipoq (Rno)
- socs3b (suppressor of cytokine signaling 3b): marker via orthology, IEA based on Socs3 (Rno)
- ptger4a (prostaglandin E receptor 4 (subtype EP4) a): implicated via orthology, IEA based on Ptger4 (Rno)
- ptgs2a (prostaglandin-endoperoxide synthase 2a): marker via orthology, IEA based on Ptgs2 (Rno)
- arrb1 (arrestin, beta 1): marker via orthology, IEA based on Arrb1 (Rno)

Further genes annotated to more specific terms (81):
- il23r (interleukin 23 receptor)
- tnfb (tumor necrosis factor b (TNF superfamily, member 2))
- cdkn1a (cyclin dependent kinase inhibitor 1A)
- col18a1b (collagen type XVIII alpha 1 chain b)
- rhoca (ras homolog family member Ca)
- hnmt (histamine N-methyltransferase)
- igf2b (insulin like growth factor 2b)
- igf1ra (insulin like growth factor 1a receptor)
- vegfab (vascular endothelial growth factor Ab)
- cxcr4b (C-X-C motif chemokine receptor 4b)
- ccr11.1 (chemokine (C-C motif) receptor 11.1)
- ccl20l (C-C motif chemokine ligand 20-like)
- brinp3b (BMP/retinoic acid inducible neural specific 3b)
- gc (GC vitamin D binding protein)
- igf1rb (insulin like growth factor 1b receptor)
- alpi.2 (alkaline phosphatase, intestinal, tandem duplicate 2)
- brinp3a.2 (BMP/retinoic acid inducible neural specific 3a, tandem duplicate 2)
- mhc2dgb (major histocompatibility complex class II DGB gene)
- htra1b (HtrA serine peptidase 1b)
- vip (vasoactive intestinal peptide)
- ptgs1 (prostaglandin-endoperoxide synthase 1)
- tnfaip3 (tumor necrosis factor, alpha-induced protein 3)
- gpx2 (glutathione peroxidase 2)
- adrb2a (adrenoceptor beta 2, surface a)
- col6a3 (collagen, type VI, alpha 3)
- f2 (coagulation factor II, thrombin)
- vegfaa (vascular endothelial growth factor Aa)
- duox (dual oxidase)
- adrb2b (adrenoceptor beta 2, surface b)
- gpx1b (glutathione peroxidase 1b)
- abcb4 (ATP binding cassette subfamily B member 4)
- igf2a (insulin like growth factor 2a)
- pon1 (paraoxonase 1)
- cxcr3.1 (C-X-C motif chemokine receptor 3, tandem duplicate 1)
- rhoaa (ras homolog gene family, member Aa)
- cxcr3.2 (C-X-C motif chemokine receptor 3, tandem duplicate 2)
- rhoac (ras homolog gene family, member Ac)
- pon2 (paraoxonase 2)
- brinp3a.1 (BMP/retinoic acid inducible neural specific 3a, tandem duplicate 1)
- rhocb (ras homolog family member Cb)
- rhoab (ras homolog gene family, member Ab)
- gstt1a (glutathione S-transferase theta 1a)
- slc11a2 (solute carrier family 11 member 2)
- cyp24a1 (cytochrome P450 family 24 subfamily A member 1)
- hspa4a (heat shock protein family A (Hsp70) member 4a)
- stat3 (signal transducer and activator of transcription 3 (acute-phase response factor))
- thbd (thrombomodulin)
- serpina1l (serine (or cysteine) proteinase inhibitor, clade A (alpha-1 antiproteinase, antitrypsin), member 1, like)
- col1a1a (collagen, type I, alpha 1a)
- ptger4b (prostaglandin E receptor 4 (subtype EP4) b)
- vipr1a (vasoactive intestinal peptide receptor 1a)
- ccl20b (C-C motif chemokine ligand 20b)
- mhc2dcb (major histocompatibility complex class II DCB gene)
- si:cabz01093077.1 (si:cabz01093077.1)
- htra1a (HtrA serine peptidase 1a)
- mhc2d8.45b1 (major histocompatibility complex class II d8.45b1)
- vipb (vasoactive intestinal peptide b)
- serpina1 (serpin peptidase inhibitor, clade A (alpha-1 antiproteinase, antitrypsin), member 1)
- pon3.1 (paraoxonase 3, tandem duplicate 1)
- alpi.1 (alkaline phosphatase, intestinal, tandem duplicate 1)
- col1a1b (collagen, type I, alpha 1b)
- cxcr3.3 (chemokine (C-X-C motif) receptor 3, tandem duplicate 3)
- gstm.1 (glutathione S-transferase mu, tandem duplicate 1)
- mhc2dab (major histocompatibility complex class II DAB gene)
- vipr1b (vasoactive intestinal peptide receptor 1b)
- faslg (Fas ligand (TNF superfamily, member 6))
- gstm.2 (glutathione S-transferase mu tandem duplicate 2)
- mhc2dbb (major histocompatibility complex class II DBB gene)
- ephb2a (eph receptor B2a)
- gpx1a (glutathione peroxidase 1a)
- serpine1 (serpin peptidase inhibitor, clade E (nexin, plasminogen activator inhibitor type 1), member 1)
- gstt1b (glutathione S-transferase theta 1b)
- hspa4b (heat shock protein family A (Hsp70) member 4b)
- mtrr (5-methyltetrahydrofolate-homocysteine methyltransferase reductase)
- alox12 (arachidonate 12-lipoxygenase)
- ccl20a.3 (C-C motif chemokine ligand 20a, duplicate 3)
- ptger4c (prostaglandin E receptor 4 (subtype EP4) c)
- acsm3 (acyl-CoA synthetase medium chain family member 3)
- cxcr4a (C-X-C motif chemokine receptor 4a)
- zgc:113828 (zgc:113828)
- col18a1a (collagen type XVIII alpha 1 chain a)

Identifier: DOID:0060180
Synonyms: colitides
Parent terms: is a inflammatory bowel disease; is a colonic disease
Child terms with annotated genes: ischemic colitis (3); chemical colitis (3); ulcerative colitis (110)
